Organism: Caenorhabditis elegans
Source: WormBase phenotype annotations
Further genes annotated only to more specific terms: 3732

Genes whose perturbation gives this phenotype (19):
- dld-1 (Dihydrolipoyl dehydrogenase, mitochondrial): (RNAi) WBPaper00041750
- tpk-1 (thiamine pyrophosphokinase 1): (allele) WBPaper00041750
- isp-1 (Cytochrome b-c1 complex subunit Rieske, mitochondrial): (allele) WBPaper00041750
- flr-4 (Serine/threonine-protein kinase flr-4): (allele) WBPaper00055060; (RNAi) WBPaper00055060
- rib-2 (Exostosin-like-3 homolog): (allele) WBPaper00005733
- ncl-1 (B box-type domain-containing protein;B-box type zinc finger protein ncl-1;RING-type E3 ubiquitin transferase): (allele) WBPaper00049471
- misc-1 (Mitochondrial 2-oxoglutarate/malate carrier protein): (allele) WBPaper00038273
- mek-2 (Dual specificity mitogen-activated protein kinase kinase mek-2): (allele) WBPaper00031318
- nuo-6 (NADH dehydrogenase): (allele) WBPaper00042217
- mev-1 (Succinate dehydrogenase cytochrome b560 subunit, mitochondrial): (allele) WBPaper00041750
- cyp-14A5 (CYtochrome P450 family): (allele) WBPaper00034678
- gas-1 (putative NADH dehydrogenase): (allele) WBPaper00042217
- ucr-2.3 (Peptidase M16 N-terminal domain-containing protein): (allele) WBPaper00041750
- haly-1 (Histidine ammonia-lyase): (allele) WBPaper00038278
- lin-45 (Raf homolog serine/threonine-protein kinase): (allele) WBPaper00031318
- rib-1 (Exostosin-1 homolog): (allele) WBPaper00029050
- mpk-1 (Mitogen-activated protein kinase mpk-1): (allele) WBPaper00031318
- clk-1 (NADPH-dependent 3-demethoxyubiquinone 3-hydroxylase, mitochondrial): (allele) WBPaper00041750
- nhr-8 (Nuclear hormone receptor family member nhr-8): (RNAi) WBPaper00045546

Phenotype: metabolic pathway variant
Animals exhibit variations in processes that are responsible for chemical changes compared to control animals. Metabolic processes typically transform small molecules, but also include macromolecular processes such as DNA repair and replication, and protein synthesis and degradation.
Identifier: WBPhenotype:0000463
Parent terms: is a organism metabolism processing variant
Child terms with annotated genes: DNA metabolism variant (61); protein metabolism variant (549); biosynthesis variant (3654); RNA metabolism variant (24); second messenger mediated signaling variant (3); amino acid metabolism variant (6); metabolite content decreased (12); metabolite content increased (8)
